inositol phosphoceramide metabolic process
Candida tropicalis MYA-3404, Gene Ontology annotations

The chemical reactions and pathways involving inositol phosphoceramides, any lipid with a phosphodiester bridge between an inositol residue and the ceramide group.

Identifier: GO:0006673
Synonyms: inositol phosphorylceramide metabolic process; inositol phosphorylceramide metabolism; inositolphosphoceramide metabolism
Parent terms: is a phospholipid metabolic process; is a sphingolipid metabolic process
Child terms with annotated genes: mannosyl diphosphorylinositol ceramide metabolic process (1)
Aspect: biological process
Evidence codes: IEA electronic annotation

Genes annotated directly (1):
- MIT1 (mannosylinositol phosphorylceramide synthase catalytic subunit): acts upstream of or within, IEA

Further genes annotated to more specific terms (1):
IPT1
